# Endothelial cell, Blood, Esophageal Squamous Cell Carcinoma

Organism: Homo sapiens
Source: CellMarker 2.0
Tissue: Blood
Condition: Esophageal Squamous Cell Carcinoma

Marker genes (4):
- CDH1 (cadherin 1): experiment (PMID 34921160)
- FLT1 (fms related receptor tyrosine kinase 1): experiment (PMID 34921160)
- CLDN5 (claudin 5): experiment (PMID 34921160)
- RAMP2 (receptor activity modifying protein 2): experiment (PMID 34921160)

Cell Ontology: CL:0000115
Papers: Integrated single-cell transcriptome analysis reveals heterogeneity of esophageal squamous cell carcinoma microenvironment. Nature communications 2021 (PMID 34921160)
